Disease: congenital toxoplasmosis
Species: Rattus norvegicus
Database: Alliance of Genome Resources disease annotations
Description: A toxoplasmosis that involves a reactivated infection of the mother transmitted to the fetus during pregnancy. Spontaneous abortion and stillbirth may occur.
Identifier: DOID:13336
Synonyms: Congenital Toxoplasma gondii Infection; Congenital Toxoplasma Infection; congenital toxoplasma infections; congenital toxoplasmoses; Fetal Toxoplasmoses; Fetal Toxoplasmosis
Parent terms: is a physical disorder; is a Central Nervous System Protozoal Infections; is a Infant, Newborn, Diseases; is a toxoplasmosis
Evidence codes: IEA electronic annotation

Associated genes (1):
- RT1-Ba (RT1 class II, locus Ba): implicated via orthology, IEA based on HLA-DQA1 (Hsa)
